Organism: Caenorhabditis elegans
Source: Gene Ontology annotations
Aspect: cellular component
Evidence codes: IPI physical interaction

Genes annotated directly (3):
- klp-20 (Kinesin-like protein klp-20): part of, IPI with kap-1, klp-11 PMID:17000880
- klp-11 (Kinesin-like protein): part of, IPI with kap-1, klp-20 PMID:17000880
- kap-1 (Kinesin-associated protein): part of, IPI with klp-11, klp-20 PMID:17000880

GO term: axonemal heterotrimeric kinesin-II complex
A kinesin complex found in eukaryotic axonemes that contains two distinct plus end-directed kinesin motor proteins and at least one accessory subunit, and that functions in the anterograde transport of molecules (cargo) from the basal body to the distal tip of the axoneme.
Identifier: GO:0030993
Parent terms: is a protein-containing complex; part of axoneme
